# abdominal intersegmental bidendritic neuron isbp

Organism: Drosophila melanogaster
Source: FlyBase phenotype annotations (phenotypic class, or the anatomical structure affected)

Bipolar dendrite neuron found in the lateral sensory cluster of a larval abdominal segment near the anterior segment boundary (Campos-Ortega and Hartenstein, 1997). It emits two long branches along the segment border muscle (muscle 8) (Williams and Shepherd, 1999). In abdominal segments 2-7, it fasciculates with the transverse nerve and forms thick neurite endings at the base of the alary muscle (Gorczyca et al., 1994; Hessinger et al., 2017).

Genes whose perturbation gives this phenotype (1):
- Oli (Olig family): Oli<Δ9> (embryonic stage) PMID:22796650

Identifier: FBbt:00002181
Synonyms: abdominal intersegmental bidendritic neuron isbd; abdominal lateral bipolar dendrite neuron lbd; intersegmental bipolar neuron; isbp; larval lbp neuron; lateral bipolar md neuron
Parent terms: is a bipolar dendrite neuron; is a larval abdominal lateral multidendritic neuron
